# 16877703-TableS1

Organism: Homo sapiens
Source: Harmonizome dataset GeneSigDB Published Gene Signatures
Set type: PubMedID
Association: gene-PubMedID associations by PubMedID of publication reporting gene signature
Measurement: association by data aggregation

Genes (86):
ACTR1A ADISSP ALDH1A1 ALDH1B1 ARL3 ARMH3 BMERB1 BMS1 BORCS7 C18ORF21 CDH2 CDK5RAP2 CEBPG COPRS COX15 CRTAP CSGALNACT2 CTPS1 DLX1 DPH5 DZIP1 FBXO30 FSD1L GOT1 IARS1
ID3 IDE IKBIP ITPRIP JAM3 KCTD15 KLHL15 LIX1L MAP1B MDM4 MFSD12 MLLT11 NAA10 NAP1L1 NFKBIZ NOL8 NSMAF NXPE3 OLFM1 P3H1 PARVB PCGF6 PDCD11 PDHA1 POLRMT
PPIF PPP2R1B PRELID1 PTPRG QPCT RABEPK RAD50 RFK RFLNB RHOQ RHOQP2 SACS SLC25A51 SLC39A14 SLC47A1 SLC7A1 SNORD80 SOX12 SRRT SUPV3L1 TAMM41 TBL1X TIMM50 TMEM158 TRAF5
TRMT1 TRNT1 TTL TUB TWNK UBA2 UBE2M UCHL1 USP36 WDR62 ZEB1

Study: PMID:16877703
Link: http://genesigdb.org/genesigdb/signaturedetail.jsp?signatureId=16877703-TableS1
